Organism: Homo sapiens
Source: Probes & Drugs

Targets (12):
- CCNA2 (cyclin A2): biochemical pActivity 8.35
- CCND1 (cyclin D1): biochemical pActivity 8.9
- CCND3 (cyclin D3): biochemical pActivity 8.86
- CCNE1 (cyclin E1): biochemical pActivity 8.35
- CCNE2 (cyclin E2): biochemical pActivity 8.35
- CCNT1 (cyclin T1): biochemical pActivity 7.71
- CDK1 (cyclin dependent kinase 1): biochemical pActivity 8.35
- CDK2 (cyclin dependent kinase 2): biochemical pActivity 8.35
- CDK4 (cyclin dependent kinase 4): inhibitor; biochemical pActivity 8.86
- CDK6 (cyclin dependent kinase 6): biochemical pActivity 10.1
- CDK9 (cyclin dependent kinase 9): biochemical pActivity 7.71
- RB1 (RB transcriptional corepressor 1): cellular pActivity 7.72

Compound: EBVACICLIB
